Organism: Homo sapiens
Source: DisGeNET, all sources
Class: Disease or Syndrome

Score 0.1 to 0.3 (1):
- AEBP2 (AE binding protein 2)

Score below 0.1, mostly text-mined (23):
- SENP1 (SUMO specific peptidase 1)
- VEGFA (vascular endothelial growth factor A)
- HIF1A (hypoxia inducible factor 1 subunit alpha)
- ANP32D (acidic nuclear phosphoprotein 32 family member D)
- AR (androgen receptor)
- BCL2 (BCL2 apoptosis regulator)
- CASP3 (caspase 3)
- CASP9 (caspase 9)
- ACE (angiotensin I converting enzyme)
- EPAS1 (endothelial PAS domain protein 1)
- EPO (erythropoietin)
- PDK1 (pyruvate dehydrogenase kinase 1)
- PIK3CA (phosphatidylinositol-4,5-bisphosphate 3-kinase catalytic subunit alpha)
- PIK3CB (phosphatidylinositol-4,5-bisphosphate 3-kinase catalytic subunit beta)
- PIK3CD (phosphatidylinositol-4,5-bisphosphate 3-kinase catalytic subunit delta)
- PIK3CG (phosphatidylinositol-4,5-bisphosphate 3-kinase catalytic subunit gamma)
- SETD2 (SET domain containing 2, histone lysine methyltransferase)
- EGLN1 (egl-9 family hypoxia inducible factor 1)
- QRSL1 (glutaminyl-tRNA amidotransferase subunit QRSL1)
- IFT122 (intraflagellar transport 122)
- PHC3 (polyhomeotic homolog 3)
- EGLN3 (egl-9 family hypoxia inducible factor 3)
- DOK7 (docking protein 7)

Disease: Chronic mountain sickness
UMLS: C0274294
